GAD Gene-Disease Associations
Organism: Homo sapiens
Source: Harmonizome
Gene-disease associations curated from genetic association studies

## lung diseases; mycobacterium infections, atypical
disease cluster belonging to disease group unknown (Genetic Association Database)
Genes: SLC11A1

## serum total and ionized calcium concentration
disease cluster belonging to disease group metabolic (Genetic Association Database)
Genes: VDR

## carcinoma, squamous cell; oropharyngeal neoplasms; papillomavirus infections; squamous cell carcinoma; tumor of oropharynx
disease cluster belonging to disease group cancer (Genetic Association Database)
Genes: TGFB1, TP53

## hematologic diseases; leukemia
disease cluster belonging to disease group hematological (Genetic Association Database)
Genes: NOD2

## gonadal steroids and lipid levels
disease cluster belonging to disease group metabolic (Genetic Association Database)
Genes: AR

## hypertension; ventricular remodeling
disease cluster belonging to disease group cardiovascular (Genetic Association Database)
Genes: KCNJ11

## alzheimer disease; atrophy; disease progression
disease cluster belonging to disease group neurological (Genetic Association Database)
Genes: APOE

## community-acquired infections; pneumonia; respiratory distress syndrome, adult
disease cluster belonging to disease group infection (Genetic Association Database)
Genes: IL1RN

## carcinoma, hepatocellular; hepatitis b, chronic; hepatitis c, chronic; lcc - liver cell carcinoma; liver cirrhosis; liver neoplasms
disease cluster belonging to disease group cancer (Genetic Association Database)
Genes: TNF

## blood pressure, arterial diabetes, type 2 glucose insulin
disease cluster belonging to disease group cardiovascular (Genetic Association Database)
Genes: MTTP

## precursor b-cell lymphoblastic leukemia-lymphoma
Genes: HLA-DPB1, PAX5

## central core disease
OMIM mapping confirmed by DO. [SN]. (Human Disease Ontology, DOID_3529)
Genes: RYR1

## amyloidosis; anemia; chronic disease
disease cluster belonging to disease group unknown (Genetic Association Database)
Genes: IL1B

## cerebellar neoplasms; hemangioblastoma; von hippel-lindau disease
disease cluster belonging to disease group cancer (Genetic Association Database)
Genes: VHL

## variant late infantile neuronal ceroid lipofuscinosis.
disease cluster belonging to disease group other (Genetic Association Database)
Genes: CLN6

## cervical neoplasm; endometrial neoplasms; radiation injuries; uterine cervical neoplasms
disease cluster belonging to disease group cancer (Genetic Association Database)
Genes: OGG1, TGFB1, XRCC1, XRCC3

## brachial plexus neuropathies;
Genes: SEPTIN9

## apoplexy; brain ischemia; cerebral infarction; stroke
disease cluster belonging to disease group cardiovascular (Genetic Association Database)
Genes: CYBA

## fetal diseases; hemoglobinopathies
disease cluster belonging to disease group unknown (Genetic Association Database)
Genes: HBB

## late-onset congenital adrenal hyperplasia
disease cluster belonging to disease group developmental (Genetic Association Database)
Genes: CYP21A2

## alzheimer's disease; aggressive behavior
disease cluster belonging to disease group neurological (Genetic Association Database)
Genes: SLC6A4, TPH1

## breast neoplasms; carcinoma, intraductal, noninfiltrating; carcinoma, lobular; mammary neoplasms; noninfiltrating intraductal carcinoma; ovarian neoplasm; ovarian neoplasms
disease cluster belonging to disease group cancer (Genetic Association Database)
Genes: BRCA1, BRCA2

## hemochromatosis; iron overload; joint diseases
disease cluster belonging to disease group hematological (Genetic Association Database)
Genes: HFE

## sickle cell and thalassaemia genes
disease cluster belonging to disease group hematological (Genetic Association Database)
Genes: GSR

## plasma antigen levels of plasminogen activator inhibitor-1
disease cluster belonging to disease group other (Genetic Association Database)
Genes: ACE

## carcinoma, medullary; thyroid neoplasms
disease cluster belonging to disease group cancer (Genetic Association Database)
Genes: RET

## cardiomyopathy, hypertrophic; hypertrophic cardiomyopathy; hypertrophy, left ventricular; left ventricular hypertrophy
disease cluster belonging to disease group cardiovascular (Genetic Association Database)
Genes: ACE, AGT, AGTR1, HTR2A, MYOCD, SLC6A4

## hyperlipidemia, familial combined; mixed hyperlipidemia
disease cluster belonging to disease group metabolic (Genetic Association Database)
Genes: APOA4, APOE, FADS1, LPL, PNPLA2

## sudden cardiac death
The heart suddenly and unexpectedly stops beating resulting in death within a short time period (generally within 1 h of symptom onset). (Human Phenotype Ontology, HP_0001645)
Genes: ITGB3, NOS1AP, SCAP, SREBF2

## hypertension; metabolic syndrome x; overweight
disease cluster belonging to disease group metabolic (Genetic Association Database)
Genes: ADIPOQ

